PMC7860207 F2
Homo sapiens, Enrichr library PFOCR Pathways 2023

Study: PMC7860207
Set type: genes read from a pathway figure of a published paper
Resource: https://pfocr.wikipathways.org/

Genes (62):
ABL1, ATM, BUB1, BUB3, CCNA2, CCNB1, CCNB1-PS, CCND1, CCNE2, CCNH, CDC20, CDC27, CDC45, CDC6, CDC7, CDK1, CDK2, CDK4, CDK7, CDKN1A, CDKN2A, CHEK1, DBF4, E2F1, E2F4,
GADD45A, GSK3B, HDAC1, MAK, MCM2, MCM3, MCM4, MCM5, MCM6, MCM7, MDM2, MYC, ORC1, ORC2, ORC3, ORC4, ORC5, ORC6, PCNA, PLK1, RAD21, RB1, RBL1, SFN, SKP1,
SKP2, SMAD2, SMAD4, SMC1A, SMC3, STAG1, TFDP1, TGFB1, TP53, TTK, YWHAB, ZBTB17
